GO term: regulation of fat cell differentiation
Species: Sus scrofa
Database: Gene Ontology annotations
Description: Any process that modulates the frequency, rate or extent of adipocyte differentiation.
Identifier: GO:0045598
Synonyms: regulation of adipocyte cell differentiation; regulation of adipocyte differentiation
Parent terms: is a regulation of cell differentiation
Regulates: regulates fat cell differentiation
Child terms with annotated genes: negative regulation of fat cell differentiation (24); positive regulation of fat cell differentiation (24); regulation of brown fat cell differentiation (12)
Aspect: biological process
Evidence codes: IEA electronic annotation; IGI genetic interaction

Genes annotated directly (2):
- MIR181A-1 (microRNA mir-181a-1): involved in, IGI with TNF (occurs in adipocyte) PMID:24098322
- TNF (tumor necrosis factor): involved in, IGI with RNAcentral:URS0000248F3E_9823 (occurs in adipocyte) PMID:24098322

Genes annotated directly: involved in, IEA (5):
- DLK2 (delta like non-canonical Notch ligand 2)
- NR1D1 (nuclear receptor subfamily 1 group D member 1)
- GPS2 (G protein pathway suppressor 2)
- ALOX5 (arachidonate 5-lipoxygenase)
- GNB3 (G protein subunit beta 3)

Further genes annotated to more specific terms (49):
ADIPOQ, BMP7, YAP1, CREB1, WNT5A, CCDC85B, SLC7A10, NOCT, CBX4, SYAP1, MEDAG, TGFB1, FOXO1, APPBP2, PTGS2, WNT10B, LOC102165761, SIRT2, E2F1, LRP3, WDFY2, ZBTB7B, VSTM2A, RARRES2, ZBTB16,
PTGR3, FLCN, A0A287BKN3, ASXL2, ZFPM2, FTO, METRNL, CCN4, LEP, ENPP1, ADIRF, GPER1, LRP5, PIM1, SULT1E1, LPL, FERMT2, ADIG, BMP2, WWTR1, TRIO, CMKLR1, GDF3, TRIB2
